Organism: Drosophila melanogaster
Source: Alliance of Genome Resources curated wild-type expression

Genes expressed here (1):
- fru (fruitless): (adult stage, in situ reporter) PMID:18786359

Structure: adult fruitless aDT-e (male) neuron
Adult male fruitless neuron that develops from neuroblast ALl1 (Ito et al., 2013; Yu et al., 2013). There are approximately 29 of these per hemisphere (Cachero et al., 2010).
Identifier: FBbt:00110583
Synonyms: male aDT-e neuron
Parent terms: is a adult fruitless aDT-e neuron; part of male organism
